Organism: Homo sapiens
Source: Probes & Drugs

Targets (17):
- ALDH1A1 (aldehyde dehydrogenase 1 family member A1): biochemical pActivity 4.4
- BLM (BLM RecQ like helicase): biochemical pActivity 8.49
- CYP1A2 (cytochrome P450 family 1 subfamily A member 2): biochemical pActivity 4.8
- CYP2D6 (cytochrome P450 family 2 subfamily D member 6 (gene/pseudogene)): biochemical pActivity 4.8
- CYP3A4 (cytochrome P450 family 3 subfamily A member 4): biochemical pActivity 5.1
- FBXO3 (F-box protein 3): biochemical pActivity 5.35
- HPGD (15-hydroxyprostaglandin dehydrogenase): biochemical pActivity 4.95
- IDO1 (indoleamine 2,3-dioxygenase 1): cellular pActivity 4.71
- KDM4E (lysine demethylase 4E): biochemical pActivity 4.58
- MAPT (microtubule associated protein tau): biochemical pActivity 4.45
- MTNR1A (melatonin receptor 1A): inhibitor; biochemical pActivity 6.65
- MTNR1B (melatonin receptor 1B): biochemical pActivity 6.68
- NOTUM (notum, palmitoleoyl-protein carboxylesterase): biochemical pActivity 4.03
- NPSR1 (neuropeptide S receptor 1): biochemical pActivity 5.0
- NQO2 (N-ribosyldihydronicotinamide:quinone dehydrogenase 2): biochemical pActivity 5.0
- REP: biochemical pActivity 4.0
- SPR (sepiapterin reductase): biochemical pActivity 5.3

Compound: N-acetylserotonin
